Organism: Homo sapiens
Source: Harmonizome dataset CCLE Cell Line Gene CNV Profiles
Set type: cell line
Association: gene-cell line associations by copy number variation of gene across cell lines
Measurement: copy number variation by microarray

High copy number (193):
ASCC2 DAG1 LMTK1 DNAH12 RBFOX3 PRKCA PRSS45P DSN1 RORA MTCL2 FAM168A SNORA14B TOMM20 DRICH1 FAM153A WDR45B ANKRD11 RFNG ZNF750 NARF CYBC1 FN3K FN3KRP RAB40B FOXK2
MYADML2 ASPSCR1 NOTUM STRA13 PYCR1 SIRT7 MAFG-AS1 MAFG PCYT2 NPB NPTX1 CEP131 NDUFAF8 TEPSIN UTS2R BAIAP2 HEXD P4HB ARHGDIA ALYREF PPP1R27 MCRIP1 GCGR BOK-AS1 ENDOV
MIR4730 LOC100507351 TBCD RAC3 DCXR FASN LRRC45 DUS1L GPS1 TEX19 CD7 SECTM1 SNHG20 SCARNA16 MGAT5B MIR4316 UBALD2 ANAPC11 CHMP6 BAIAP2-DT FLJ45079 RRP15 MIR1250 MIR657 MIR338
MIR3065 TMEM105 LINC00482 SPHK1 SLC38A10 SLC25A10 MRPL12 QRICH2 MIR3186 LOC100294362 SGSH SLC26A11 RNF213 SRSF2 MIR636 METTL23 MIR4740 ARL16 HGS CCDC137 PDE6G TSPAN10 OXLD1 PRPSAP1 AANAT
OGFOD3 CAMK2D RNF157 SOCS3 JMJD6 MFSD11 ACTG1 ST6GALNAC1 SNORD1A SNORD1B ST6GALNAC2 UBE2O PRCD CYGB SNORD1C SNHG16 SEC14L1 RHBDF2 IGFBP7-AS1 NPLOC4 ENGASE CANT1 LGALS3BP MXRA7 WBP2
UNC13D TRIM65 MRPL38 TRIM47 TMC6 TMEM235 TMC8 BIRC5 IL40 TK1 AFMID SYNGR2 METRNL TNRC6C GAA EIF4A3 FBF1 FSCN2 FAAP100 QTGAL MIR4739 ZACN EXOC7 CARD14 PGS1
C1QTNF1 C1QTNF1-AS1 GOLGA8S DNM3 CDK3 FOXJ1 ENPP7 GALR2 DNAH17 CCDC57 CEP295NL TIMP2 TEN1 TEN1-CDK3 ACOX1 LDLRAD3 CBX2 CBX8 UNK MIR4738 H3-3B TYW1 USP36 CSNK1D EVPL
SRP68 SLC16A3 CBX4 PTPRD GALK1 CCDC40 TGFB2 CYTH1 PVALEF NF1 SEPTIN9 RGMB-AS1 TBC1D16 RGMB LOC100289230 CHD1 FAM174A ST8SIA4

Low copy number (256):
ALG9 MAGI2-AS2 SDHD MSANTD4 DIXDC1 CUL5 FAM234A PLET1 LOC643923 LOC100134368 NKAPD1 COLCA1 POGLUT3 C11orf52 POU2AF2 IL18 DDX10 LAYN HSPB2 PPP2R1B C11orf65 DUSP29 NPAT CRYAB MIR4491
ARHGAP20 RGS11 MIR34B MIR34C PIH1D2 RDX CASP12 CLDN25 ALKBH8 MEGF10 LOC100132078 DLAT C11orf87 BCO2 HOATZ SLN ACAT1 SLC35F2 TMPRSS5 NCAM1-AS1 DDI1 ZW10 FDXACB1 ANKK1 TIMM8B
CNTN5 MIR4301 ELMOD1 AASDHPPT CASP1 IL1R1 CASP5 KBTBD3 CFAP68 FDX1 HSPB2-C11orf52 CASP4 TEX12 NME4 POLR3K SNRNP25 PTS RAB39A TTC12 BTG4 ATM CARD18 PGAP6 USP28 MRPL28
SIK2 CARD17P NXPE4 NXPE2 POU2AF3 GRIA4 ZC3H12C CARD16 CCR6 POU2AF1 MIR4693 NXPE1 ARHGAP42 HTR3B LOC643733 KAT6B REXO2 SOCS5 HTR3A HBA2 HBM HBQ1 HBA1 MPG RBM7
C11orf71 PCDH9-AS2 IL1RAP OLFM2 IARS1 DCUN1D5 NNMT LUC7L RHBDF1 HBZ CDKN2C FAF1 EXPH5 LOXL4 PDGFD DRD2 RIMS1 DYTN NCAM1 NPRL3 ITGBL1 MRGPRX1 OR52N1 OR52N5 MMP13
PGR MIR3920 BEND3P3 ZBTB16 ARHGDIG PDIA2 GUCY1A2 NME7 OR51B5 FMO4 ODF4 OSBPL5 TMC1 HSPG2 MIR708 MIR5579 GALNT14 MXI1 SLCO1B1 NAALAD2 CHORDC1 DYNC2H1 TRIM77 GRM5-AS1 CCDC89
SLC19A1 AXIN1 MIR4490 CTSC SLC36A4 CREBZF TMEM126A TMEM126B FOLH1B MAGI2 TRIM64 VSTM5 MED17 HEPHL1 IZUMO1R KDM4D CWC15 KDM4E SRSF8 NALCN-AS1 RNF157-AS1 MTNR1B CLIC5 SNORD5 SNORA25
SNORA8 SNORD6 SCARNA9 MIR1304 SNORA1 SNORA40 TAF1D SNORA18 SNORA32 GPR139 PIWIL4 ANKRD49 MRE11 PANX1 GPR83 AMOTL1 RAB38 SYTL2 BKGD TRIM49C JRKL CCDC82 CEP295 MIR1260B C11orf97
KANK4 CEP57 FAM76B TYR UBTFL1 HP HPR SLC2A9 DEUP1 EIF4ENIF1 SESN3 NOX4 SFTPA1 FAT3 GRAP FUT4 FMN2 ENDOD1 CCDC83 JRKL-AS1 ZMAT5 TRPC6 TERT MTMR2 SMCO4
ERC2 TMEM132D MDGA2 TECTA LOC390705 MUC20 PRB2 USP32P1 MIR570 MAML2 SCAP TENM4 MMP8 MMP10 MMP1 MMP20 MMP27 WTAPP1 MMP3 C1orf185 EED MMP12 CDKN2B HIKESHI CCDC81
CWF19L2 MMP7 TMLHE MIR548AL PRSS23 PICALM

Gene list: LN229
Human brain, right frontal parieto-occipital cortex, glioblastoma cell line; established from a 60 years old white female. (BRENDA Tissue and Enzyme Source Ontology, BTO_0002004)
